canonical Wnt signaling pathway involved in cardiac muscle cell fate commitment (GO:0061317)
Mus musculus, miEAA, GO Annotations indirect mature

microRNAs (3):
mmu-miR-27a-3p mmu-miR-15a-5p mmu-miR-16-5p
